# regulation of secretion

Organism: Drosophila melanogaster
Source: Gene Ontology annotations
Aspect: biological process
Evidence codes: IBA biological aspect of ancestor; IMP mutant phenotype

Any process that modulates the frequency, rate or extent of the controlled release of a substance from a cell or a tissue.

Genes annotated directly (2):
- IA-2 (IA-2 protein tyrosine phosphatase): involved in, IMP PMID:18634898; IBA
- ICA69 (Islet cell autoantigen 69 kDa): involved in, IBA

Further genes annotated to more specific terms (87):
- 7B2 (7B2)
- AdipoR (Adiponectin receptor)
- Akh (Adipokinetic hormone)
- Akt (Akt kinase)
- BicD (Bicaudal D)
- cac (cacophony)
- Cadps (Calcium-dependent secretion activator)
- CASK (CASK)
- Cdc42 (Cell division cycle 42)
- CG13409 (uncharacterized protein)
- CG15537 (uncharacterized protein)
- CG32069 (uncharacterized protein)
- corn (cornetto)
- Cph (Chronophage)
- cpx (complexin)
- dco (discs overgrown)
- dimm (dimmed)
- dor (deep orange)
- Dyb (Dystrobrevin)
- Dys (Dystrophin)
- Erk7 (Extracellularly regulated kinase 7)
- Exn (Ephexin)
- Fam92 (Fam92)
- Fife (fife)
- Frq1 (Frequenin 1)
- Frq2 (Frequenin 2)
- Fur2 (Furin 2)
- GABA-B-R2 (metabotropic GABA-B receptor subtype 2)
- gbb (glass bottom boat)
- Gbp1 (Growth-blocking peptide 1)
- GluRIIA (Glutamate receptor IIA)
- Glut1 (Glucose transporter 1)
- Hip14 (Huntingtin-interacting protein 14)
- hob (hobbit)
- Hrs (Hepatocyte growth factor regulated tyrosine kinase substrate)
- Ih (I[[h]] channel)
- InR (Insulin-like receptor)
- ITP (Ion transport peptide)
- Itpr (Inositol 1,4,5,-trisphosphate receptor)
- jar (jaguar)
- JhI-21 (Juvenile hormone Inducible-21)
- KaiR1D (Kainate-type ionotropic glutamate receptor subunit 1D)
- Lst (Limostatin)
- Mctp (Multiple C2 domain and transmembrane region protein)
- mir-1000 (mir-1000 stem loop)
- mir-8 (mir-8 stem loop)
- mop (myopic)
- nemy (no extended memory)
- NFAT (NFAT nuclear factor)
- Pgant4 (Polypeptide N-Acetylgalactosaminyltransferase 4)
- PICK1 (Protein interacting with C kinase 1)
- PK1-R (Pyrokinin 1 receptor)
- Rab1 (Rab1)
- Rab23 (Rab23)
- Rab26 (Rab26)
- Rab27 (Rab27)
- Rab3 (Rab3)
- Rab3-GAP (Rab3 GTPase activating protein)
- Rab3GAP1 (RAB3 GTPase activating protein subunit 1)
- Rap1 (Rap1 GTPase)
- rho-5 (rhomboid-5)
- Rim (Rab3 interacting molecule)
- Rnf11 (Ring finger protein 11)
- Rph (Rabphilin)
- ru (roughoid)
- S (Star)
- sel (seele)
- Septin4 (Septin 4)
- SH3PX1 (SH3 and PX domain containing 1)
- sky (skywalker)
- Snap29 (Synaptosomal-associated protein 29kDa)
- Sol1 (Sol1)
- sona (sol narae)
- SrpRalpha (Signal recognition particle receptor alpha)
- Syt1 (Synaptotagmin 1)
- Syt12 (Synaptotagmin 12)
- Syt4 (Synaptotagmin 4)
- Syt7 (Synaptotagmin 7)
- Sytalpha (Synaptotagmin alpha)
- Sytbeta (Synaptotagmin beta)
- Tango1 (Transport and Golgi organization 1)
- teq (Tequila)
- tsr (twinstar)
- twit (target of wit)
- unc-104 (uncoordinated-104)
- Vps35 (Vacuolar protein sorting 35)
- wls (wntless)

Identifier: GO:0051046
Parent terms: is a regulation of transport
Regulates: regulates secretion
Child terms with annotated genes: regulation of peptide secretion (17); regulation of excretion (1); positive regulation of secretion (37); negative regulation of secretion (17); regulation of secretion by cell (83)
